Organism: Homo sapiens
Source: Harmonizome dataset DisGeNET Gene-Phenotype Associations
Set type: phenotype
Association: gene-phenotype associations curated from genetic association studies
Measurement: genetic association by data aggregation from genome-wide association and other genetic association studies

Genes (11):
LAMC2, GMPPA, PLEC, LAMB3, COL17A1, KRT6A, LAMA3, TRAPPC11, AAAS, USB1, ITGB4

Set: Plantar Hyperkeratosis
Hyperkeratosis affecting the sole of the foot. (Human Phenotype Ontology, HP_0007556)
Link: https://www.disgenet.org/browser/0/1/0/C1856954
